# autosomal dominant intellectual developmental disorder 23

Organism: Rattus norvegicus
Source: Rat Genome Database disease ontology annotations
Evidence codes: ISO sequence orthology

An autosomal dominant intellectual developmental disorder that has material basis in an autosomal dominant mutation of the SETD5 gene on chromosome 3p25.3.

Genes annotated directly (2):
- Brd4 (bromodomain containing 4): ISO from ClinVar PMID:25741868
- Setd5 (SET domain containing 5): ISO from OMIM; ISO from ClinVar PMID:24680889

Identifier: DOID:0070053
Synonyms: autosomal dominant mental retardation 23; autosomal dominant non-syndromic intellectual disability 23; CORNELIA DE LANGE-LIKE SYNDROME; INTELLECTUAL DISABILITY-FACIAL DYSMORPHISM SYNDROME DUE TO SETD5 HAPLOINSUFFICIENCY; MRD23
Parent terms: is a autosomal dominant intellectual developmental disorder
